superpathway of methionine degradation
Homo sapiens, Harmonizome dataset HumanCyc Pathways

Link: http://humancyc.org/HUMAN/NEW-IMAGE?type=PATHWAY&object=PWY-5328
Set type: pathway
Association: protein-pathway associations from curated pathways
Measurement: association by literature curation

Genes (16):
- AHCY (adenosylhomocysteinase)
- BCKDHA (branched chain keto acid dehydrogenase E1 subunit alpha)
- BCKDHB (branched chain keto acid dehydrogenase E1 subunit beta)
- CDO1 (cysteine dioxygenase type 1)
- CTH (cystathionine gamma-lyase)
- DBT (dihydrolipoamide branched chain transacylase E2)
- DLD (dihydrolipoamide dehydrogenase)
- GOT1 (glutamic-oxaloacetic transaminase 1)
- MAT1A (methionine adenosyltransferase 1A)
- MAT2A (methionine adenosyltransferase 2A)
- MAT2B (methionine adenosyltransferase 2 non-catalytic beta subunit)
- MCEE (methylmalonyl-CoA epimerase)
- MMUT (methylmalonyl-CoA mutase)
- PCCA (propionyl-CoA carboxylase subunit alpha)
- PCCB (propionyl-CoA carboxylase subunit beta)
- SUOX (sulfite oxidase)
